P7/8R
Caenorhabditis elegans, WormBase anatomy annotations

Postembryonic blast cells for ventral cord motorneurons, ventral hypodermis, vulva, male preanal ganglion; ventral hypodermis in L1

Identifier: WBbt:0004413
Parent terms: is a ventral cord blast cell

Genes expressed here (1):
- pal-1 (Homeobox protein pal-1): WBPaper00059061
